Organism: Homo sapiens
Source: Enrichr library TRANSFAC and JASPAR PWMs (part 2 of 5)
Set type: genes with a predicted binding motif of a transcription factor near the promoter
Resource: http://jaspar.genereg.net/html/DOWNLOAD/

Genes, continued:
SLC6A2, MIR3942, CETN4P, CCDC174, LOC158435, EIF3B, SPEN, CDC26, ANK3, FKBP6, UQCC6, ZNF684, DNASE2B, CCDC18, H3-3A, CLCN1, LOC100233156, LOC100130275, DHCR7, TRMT2B, MOCS2, MIR221, ZNF219, SERPINA1, LYLDT1,
ATP6V0E1, CRYBG1, KICS2, VSTM4, SIK3, ZNF157, ZSCAN29, DNAJC5G, ESPL1, CFAP52, CYGB, TMED10, GIMAP1, ZC4H2, DMAC2L, TPM1, HORMAD2, HES3, C11orf58, IRAG1, UBE2MP1, SNORD114-28, SNORA4, KCNJ3, NTNG1,
MIR381, GRAMD1B, CBX8, PLA2G4B, TCF7, HRCT1, ZNF826P, FAM180A, ZNF395, RALYL, MRPS11, ACACB, CLEC4F, CLINT1, YTHDC1, ELL2, PIK3C2A, MTRNR2L1, RPL22L1, PPP2R2C, SEC23IP, RFC3, LOC100507582, CHD2, CENPO,
LOC440297, ANKRD40, CCNC, LOC340515, TTC39B, PLEKHF1, NMRAL2P, FAM177A1, APOL4, ZBTB37, DHRS11, LOC100130093, FLJ46257, LOC646938, GRAMD2A, XIST, TMEM164, THG1L, STIM1, JCHAIN, LOC339529, DIO3, LOC440354, LINC01235, LOC100130274,
ADAMTS16, C12orf56, XPO4, GRWD1, CCL27, MIR548H4, SPICE1, TTC33, PDLIM3, SMCO3, SNORA58, PPARGC1B, ASIP, SNHG8, RNF34, MIR367, CYFIP2, MIR1281, CBX1, PRR21, LOC340113, PTPRQ, VPS26B, P4HA1, NR2F1,
LOC653712, SNORD35B, STKLD1, TMBIM6, CABP1, AK7, CORO2A, MIR1207, CLK1, UBE3B, LOC100287482, CALCB, MIR1266, SNRNP25, LOC647310, SIRT3, IRF2, MIR1251, GLMN, LTBP4, JAM2, CCDC144A, BNIP1, SACM1L, SYT17,
OTUD5, FIBP, PC, PGM1, SNORD87, MYO5C, FAM74A1, B3GNT5, NIPBL, NCK2, NDRG4, S100A2, TEFM, CFAP65, PAGE2B, HEATR6, CLPP, NME7, SNORA33, FANCI, NUP188, AP3M1, CC2D1B, ATXN7, DHFR2,
MYL4, IQUB, LOC285548, SSX3, RXFP3, ADGRV1, NPAT, UBAP2L, ZNF80, XAB2, IFIT1B, AHSA2P, AGXT, LOC389906, SLC31A1, TF, ACBD3, NTF3, PSG7, PALB2, NCOR1, DYNC2I1, CORIN, DALRD3, SCHIP1,
LOC285370, AZU1, YIPF3, GXYLT1, SLC38A11, FGF22, OR51B5, SPACA5B, BRF1, TPD52L2, SLC39A6, RPL37, KIR2DL5A, MYH16, WNT7B, TMEM82, LOC100288524, RHOU, GRK5, ZDHHC9, CMC1, TSLIG2, SULT1A4, HAO1, NEK5,
DOCK2, PI15, AAMDC, H1-4, POGK, NFATC2IP, SS18, VPS37A, MIR484, DHX32, HSPA7, SBNO2, EAF2, PERP, UROC1, HPS6, S1PR1, TTTY1B, ASB11, GABARAP, POLR3B, TTC24, ASB12, IMPACT, PI16,
PFN1P2, PDSS2, GFM2, SNAR-A4, TULP4, HCG11, ZFAND6, FAF2, IER5, PRAMEF8, RHOA, PPIL2, HMGN4, PBX2, CANX, LARP1B, FAM226A, SIPA1L3, TRPC2, HNRNPD, RBM11, IL26, VASN, C1QA, NRF1,
C5orf24, GPR63, ATP7A, GOLGA6L9, CREB5, TEX38, PTDSS1, CPNE1, MIR450A1, HLA-DRB1, CAPZA2, ZNF541, SLC48A1, PRPF6, FLJ33065, MIR1910, STK16, CREBRF, NCF1, ZBTB34, HMCES, FOXD4L5, LUZP2, FAM167B, MEG8,
ISLR2, RACGAP1, KRTAP3-3, DEFB105A, ARL6, EIF3K, LY6G6E, ALDH18A1, ZNF416, NSMCE3, MNDA, KDELR1, NTN5, MIR485, ANKRD49, ZNF577, MIR1208, CNTN5, OR4A16, ELMOD2, TYR, NBPF4, GLRA3, LOC400680, NOA1,
MIR1827, TRAF3, H2AC11, LIPT1, ZNF474, SPRR1A, TTLL1, OR12D2, ZNF772, KDR, DAZ1, USHBP1, FXYD2, BPTF, PTPN22, ANGPT4, TOGARAM1, CLXN, CSF1R, SLC7A9, MXI1, MGLL, FGF1, MIR889, DGKI,
FBXO25, JOSD2, ARFGEF3, SOX30, SPNS1, SLIRP-OT1, OR56B1, EGFL8, GNG12, COX17, SNORD104, CDK2AP1, RPL18AP3, PREP, FMNL1, GAL, TSPAN9, TMEM14EP, SEMA6C, FIZ1, SCARNA16, SLAIN1, DIAPH3, BAZ2B, DNAJC25-GNG10,
MYRIP, PLEKHA1, GDAP1, MIR3074, GALK1, FOXA3, HYDIN, AKAP8L, HOXA13, AMER3, RNASE1, SNX27, UBQLNL, CELA1, GCSAML, PCIF1, NPFFR2, KIF25, FGB, ACER3, IRX5, UACA, ADAM12, MIR3148, CD40LG,
ATP2B4, MIR3145, GTF3C5, OR10G9, SPHAR, SNORD114-27, FBXO34, GNRHR, FMO6P, IGSF9, C2orf15, GBF1, SNAPC5, KMT2C, ANXA11, MTRNR2L7, LTB4R, FARSA, TAAR1, CDADC1, AP4E1, GOLGA6C, ANKRD6, MTG2, IGLL5,
MIR15B, SSX7, FZR1, DCST1, LOC100302640, U2AF1L4, ZNF542P, TBX5, POU1F1, GBA1, TKFC, CCDC7, OR5D16, MIR555, SNHG28, DDX42, ARFIP1, ZNF850, ZBTB18, BRSK1, TMEM156, SNX29P2, SLC39A11, LCE2A, SVIL,
VCY, TMEM185A, SLC49A4, ENTPD1, KLHDC7B, MARVELD1, LRFN4, LOC100131193, FAM24B, LYSMD1, ESRRA, LOC440926, MCRIP1, SDS, LOC100128811, PEX5L, MIR133B, MRPL43, SMAP1, SPINK13, CDH22, CD300LG, FGFR4, SNORD52, LINC00222,
LOC100131176, PPOX, LSS, ZC3H10, MARCHF8, PRORP, SLC4A4, C20orf173, SNORD65, AP1AR, POMGNT2, MDFIC, HECW1, DNAJB8, RS1, LOC285501, TJP2, TANGO2, PHACTR4, ABCA5, EIF3IP1, PAM16, MBP, GABRR2, OR7E5P,
SPANXD, SLAMF1, LOC339240, SNORD20, LOC100130581, WDFY3-AS2, RBM14-RBM4, NKX2-6, C6orf118, GJA5, PGGT1B, RIBC2, CECR7, DTNA, ARMC6, CACNA1A, GRIA3, PSG3, TXNL4A, SLC52A2, HOXD9, MIR567, OR51G2, MIR3152, PSD4,
ZFP92, IGLON5, DPM2, SPECC1L, NCKAP5L, CD244, EYA1, CCDC85A, SNAR-A9, CCDC3, GPC2, MOAP1, C1QTNF5, LCN15, MIR191, ARPC3, COL4A4, SBF2, NTM, MIR1298, CABIN1, LOC96610, ETV3, KCNJ2, ZNF780A,
PRSS54, CHST11, CCNG1, MIR520D, ASPA, XIRP1, TINAGL1, KIT, GPBP1L1, H2AC17, ZNF497, SLC2A6, NDUFB5, PIGF, C2CD2, LHX5, PYCARD, MIR577, SNORD116-21, KTN1, TRAPPC2, PIP4K2B, ZNF165, FGFBP3, IQCF6,
ARHGEF15, DDIT4, CSNK1A1L, FBXO44, CINP, SEPHS1, UFSP1, STARD6, CARNMT1, FGA, RNF19A, PFDN5, EEF2, GALNT7, KCTD19, CTSW, ZFHX3, BHLHE40, NTN1, CPM, FGFR1OP2, MAPKAP1, CSTF2, COX4I2, ZNF692,
ETV1, ADAMTS3, SFTA1P, SPI1, SUMF2, PCDHA10, LEKR1, ZNF705G, RPP21, SNORD114-2, ADAT3, L3MBTL3, CTNNB1, GCN1, SNORA25, PRELID2, TTTY1, NR5A2, TRAPPC4, CYP2B7P, OR8U1, HTR1A, FLRT3, NXF3, ZNF559-ZNF177,
LOC100499484, PRR25, FANCE, GRM5, POU6F1, HCN2, CDC42EP4, ATIC, ARHGEF38, MIR133A1, FAM162B, GJA1, HERC4, PROC, KMT5C, ARAF, VESTAR, KLHL13, TUSC1, GAGE5, PHETA2, SLC36A4, C14ORF184, E2F6, GRK3,
CABP4, LOC100500938, LMTK3, TXNDC11, H3-3B, TMEM50A, KRT25, P2RY14, RNF24, ZNF441, ABHD13, RGS2, INTS7, PRR20B, LOC100129083, RNF17, TPBG, GYPE, MIR514B, GOT1, LOC728264, VWF, BTBD3, EDNRB, MIR548W,
WARS2, BMS1P4, ABCD1, ZNF296, FNDC3A, DCAF4L1, LRP6, FAM216A, MIR3935, NOL10, FLCN, EPDR1, RBBP4, ECHDC2, UGT3A1, TGM2, CHRNA10, DLL1, MIR1237, CPA3, LOC100144604, RILPL1, SLC17A8, EIF2S2, FASTKD4,
HBD, SLC25A26, DNASE2, MARCHF6, DAZ2, CA4, C3orf52, COL26A1, RNF180, MIR3656, TCEAL1, EFCAB3, TTC22, LCLAT1, SSH1, ADRA1B, DTD2, MIR4297, SNORD22, ATP6V1G2-DDX39B, LOC100130015, MLANA, AFG1L, LOC149134, PCDHGA7,
GAB2, FUT4, ZNF771, POGLUT2, KIF7, POLE2, RAB12, LOC729234, SPCS1, UNC119, EFCAB12, SDCBP2, ASF1B, MSANTD1, SLC25A12, IKZF3, CELP, TAS2R1, GPC4, SLC25A36, SLC22A24, RAB3A, LOC100129716, MIR548J, CELA2B,
METTL25, RIPOR1, MIR1243, ADGRF3, HSPA6, ZWILCH, ACSM3, PRL, RSBN1, PKIA, STYX, DBNDD2, RIMS1, SPATA13, GYPB, PABPN1L, ADNP, RANGRF, ZFP2, CACUL1, MXD1, FBXO47, COL8A2, TIGD3, APOC4-APOC2,
EXOSC10, GASK1B, LOC613038, PPP1R15B, KPNA1, AGPAT3, LOC388906, LYZ, BLNK, CCDC40, SNORD114-21, LOC401242, CRELD1, HARBI1, ANLN, DLGAP1, KCNK18, TIMM17B, SLC22A10, MGP, LOC100287718, CEACAM3, TMEM208, FLJ26484, ATP6V0A4,
MIR1228, DPYSL5, MIR487A, LOC642924, LRRC34, TP53BP1, COPS6, OPCML, SH2D2A, NUP133, ACTL10, P4HTM, B4GALNT3, DBH, CDT1, MKS1, SNORD115-29, HSD11B1L, CHSY3, TAS2R7, DKFZp434L192, SEPTIN7P2, RNF6, COX7B, BPGM,
SPECC1, GRIPAP1, TAS2R60, HPSE, SLC45A3, ZNF705A, TAS2R8, COPS7A, MGAT3, MTDH, BTRC, BORCS5, SCN3A, MICU2, COX6C, ARID5A, OR1D5, SNORD21, PRDM7, ACOT2, LRRC23, MAGEA1, MIR3910-1, MIR9-2, ADAMTS15,
MECP2, DYNC1H1, TEX29, ATP5MC2, ABCC13, APH1A, SUCLG1, ZNF768, CCDC171, SOCS3, KRT16P2, SNORD58C, PCDH19, AKAP11, CMAHP, PISD, WDR7, SPATS1, ARG1, MIR371A, SNORA14B, AP2S1, AFG2B, DENND4B, ZNF609,
METTL15, H4C13, CPLX3, HLA-B, FCN2, PGRMC2, MIR3605, MAN1B1, PPP1R15A, LINC00472, KRTCAP2, OR2M5, BICD1, SNORD54, PAGR1, CXCR6, PSMB2, DIS3L2, LOC285326, CNIH4, KRTAP9-3, C5orf22, ART1, COMP, OR13A1,
TTTY8, RBM42, KANSL2, RHCG, HYLS1, MYL12B, CCR2, ZNF853, MRPS2, CANT1, MYO3A, DUSP11, ANKMY2, KMO, RHAG, ARL5A, ZNF431, PTPRB, UNKL, CPLX2, SCARNA13, TRDN, LOC100505832, TRPM2, IMPDH2,
SEC24B, CYREN, CUL2, SYT6, CHST6, RBM14, CFAP90, EXTL1, FAM167A, PRSS2, JMJD7-PLA2G4B, MIR520G, MIR517B, ARMS2, R3HDML, CHST2, AIF1, FAM241A, CIAO2B, RDH8, DKK4, TICAM2, CLDN18, BPIFA3, ROPN1L,
MBD3L1, RHBDD3, HELZ2, EHBP1, HIPK2, FAM90A19, CABYR, PLA2G2E, OR6C68, SEC22C, BCORL1, DENND5B, ISY1-RAB43, FBXO16, MIR1324, LRP2BP, OR2J3, C18orf63, ALG13, SYTL5, TAPBP, MCUR1, TTC8, KRTAP12-2, ASB14,
CYP4B1, RAP1GDS1, SERHL, NEBL, OBI1, C2CD4D, LHFPL6, TDRD10, AIMP1, OGDHL, SLC25A37, TMEM9, LOC440131, PARP12, CR1L, LMO3, ALDH1A2, CASP2, GCLC, RGS4, NSMCE2, RRAGC, DTNBP1, NPY, LINC00852,
WWOX, MIR596, SH2B3, PLEKHG3, TET1, MSGN1, RAB33B, CDH18, NIPAL3, GARIN1B, KLHDC10, ZNF880, GID4, SERHL2, KLRC1, SNORD72, MIR146B, SNORA38B, CUL4A, IMMP2L, LRRC69, NUTM2A, GJB2, PJA2, WARS1,
C1QTNF7, LINC00339, TAFA3, SCARA3, PRAMEF12, DRC12, SYNE3, LOC729020, NOVA1, BAGE5, TCN2, SEC61G, RPL32P3, TOP1P1, ACP5, PIK3R6, GFRAL, HTR1E, FAM86B1, POLR1F, FGD2, BSPRY, SLC22A23, APOL2, KRTAP8-1,
GPR156, NEK10, DDX19B, SEC24D, OR2AG1, DAP3, ZFP69, LAMA4, SNORD116-10, EXD1, NALF1, GTSF1, FOS, ZNF202, THAP8, NRG1, UPB1, EML2, MORF4L2, PON2, MYO1H, ZNF597, KANK2, RGS19, FBXL17,
NUFIP2, EIF2AK2, DOCK9, TRIM66, DDI2, PRF1, TCF7L2, PLA2G7, SPOUT1, IPPK, HMSD, CLDN20, SF3B3, NME4, MIR3173, GDF7, LOC400456, CPAP, ZNF85, GPRASP1, OR2H2, ZNF43, OR4X2, ZBTB7C, M1AP,
ABR, CFAP53, HCN1, CACNA1D, FAIM2, SNAR-B1, LYPLA2, SPATA8, RHOBTB1, FBXO3, TRPC4, GPR37, PSORS1C3, LOC284440, DMGDH, AURKA, LOC100128164, ATF7, EPB41L4B, CYB5D2, TMEM243, ZRANB2, EXPH5, ZNF821, ADGRD1,
KRTAP19-5, SNORD15B, XDH, SEMA7A, EVA1C, RPSA2, FAM90A13, LOC648987, PER2, MIR548B, TMEM59, CCDC160, TSPAN12, KIF22, BLOC1S2, FBXO24, SLC17A1, SERPINE3, TIGD4, MGAT4B, SCYL1, FOXO3, ASAH1, SLCO1C1, ZNF563,
ADGRL2, CFB, LAMB2P1, OR11A1, BIN2, ZDHHC2, RAB4A, ZNF783, RUFY4, LOC221710, RER1, BCL6B, SNORD116-19, GANC, MRPL39, FKBP8, ESM1, SERPINA7, RC3H2, TARM1, CA10, FGFR1, CASZ1, VNN3P, LINC00475,
PRKCD, TSPYL5, KCNIP4-IT1, USP6NL, ZNF471, RBM7, H2AC6, RNASEH2C, TRAF3IP3, ALMS1, MIR3689B, ITGB1BP1, NDUFAF3, SUPT7L, SPEF2, MYOT, PLD1, ARHGDIB, C11orf52, TDRD1, TGFB1I1, KRTAP4-8, SORBS3, RPS3A, ST8SIA4,
ZBTB46, TADA2A, PPP1R2B, FABP4, MYOF, CLIP3, LPAR1, BAP1, LOC400655, TSPYL6, RIOK1, CRYZL1, LINC01551, SCGB1D1, BMP1, MYH4, SPAG7, UGT2B17, PHLDA1, SHMT2, ATM, TRAK1, PSMD9, RPL22, PDGFC,
INTS6L, TOPAZ1, LOC100287704, CCDC50, SPR, SNX21, ERBB2, TMEM38B, RAD51D, CRBN, DDAH1, C7orf25, KLF4, EPSTI1, SLCO4C1, STK26, PAK3, CNNM1, CCDC191, LOC115110, CFAP57, SDC4, MIR2277, IL17RC, FAM161A,
SPACA3, SLC35F2, RNU12, PARP10, RIOK2, PLG, PRPS2, ODAD1, OR5H2, INPP4B, SERTAD4, LOC286114, PBX3, IFNK, CDR1, PDE3B, PDLIM1, WHAMMP2, LOC55908, HNF4A, FLJ39080, BBIP1, ATP1A1, SLC35E4, UPP1,
ERAP2, GPKOW, CCDC167, ACSL3, TBC1D3G, KCNJ14, MIR4324, OR6C74, CCL1, LOC145820, SGF29, RHOG, ZBED8L, CASP4, RNF8, WFDC12, CALHM6, ARHGAP24, IPO13, UNC45A, ARMCX3, TINCR, SLC47A2, LOC348021, NUDT17,
OR2Y1, DOC2A, RPL28, TET2, ITIH6, NSUN5P2, ORC5, SNORD103C, KIZ, DOCK6, TEKTIP1, CMTM8, LBX2, ZNF76, SPATA45, TRIM36, PITX2, HSPE1-MOBKL3, ZSCAN32, GPR162, CDX2, ENDOV, TMEM219, ORC6, HEXIM2,
ZNF8, SNORD81, GALNT6, GMCL1, ARPC5, GBA2, NMS, LRRC40, AFG3L1P, CCNT1, MIR153-1, LOC389834, MBTPS2, RPP40, CACNB2, L1TD1, SLC30A10, RPL30, TRAPPC1, CRH, TBC1D22B, CAMSAP1, CCDC172, HSPB3, SLC49A3,
ELOB, MEST, SMAD2, SEC31A, SLC10A4, FAAP20, STX1B, OR1L4, LOC100133545, SETD5, SANBR, CD80, ZFP3, LUC7L3, CXCR4, MIR22, CXXC4, POGLUT1, SMAD1, KIR2DS1, RGS18, PLEKHM2, LOC440944, TMEM170A, BORA,
NFAM1, P2RY1, DBNL, SLC9D1, FYN, LCN1, MIR520B, KDM5A, MAPKAPK5, AGBL3, SGK2, CNN3, MIR3616, COL1A1, BTBD2, PIWIL1, TTC14, MRPS28, AKR1C1, SPRR2E, ALK, PPP2R2A, ABCE1, CDSN, TDP2,
VAX1, CELF5, TMEM147, DDB2, PIK3C3, MIR3914-1, ZNF221, FLOT1, PTPN21, NCF1B, ZNF318, LOC100288615, FAM217B, CD86, NRSN1, NFKBIZ, GCH1, MTIF2, RALGPS2, LINC02903, MIR4253, NRXN3, HTRA1, MIR642A, VAT1L,
ZNF446, SYT14, ADAM5, FHDC1, APC, OLR1, SLC23A2, GAS6, LOC374491, MIR608, ANXA2P1, DPP8, PSMA8, PTEN, GUCY1A2, LOC100287010, GIPR, CRYGA, ZNF30, COMMD5, NAT10, MIEN1, HSP90AA1, PA2G4, MYL9,
SNAPC2, CDKN2AIP, GMNN, MIR3936HG, B3GNT2, KRTAP5-7, SC5D, LINC00652, UBALD2, TRIM6, RPS20, NARS1, MIR3143, CCND3, TFG, OR5AP2, MIR642B, VAMP2, FBXO41, MIR3666, ATP10A, LGALSL, TEK, KRTAP6-2, FBXW4P1,
FOXD2, LINC01553, BMP3, ADGRB3, LOC727896, ARHGAP11B, GPR173, TAS2R38, CCDC186, ELN, PIK3R5, FLJ44511, ST8SIA1, CATSPERZ, FAM216B, TSPAN17, MIR874, GJB1, ALDH1A1, VIP, GTF2IRD2B, TMEM200B, ATRN, COL17A1, TOMM6,
SLC25A20, RASA4, HSF5, MAPDA, KCTD13, LOC100286948, MAP3K13, MIR3141, CPED1, MIR583, ZNF394, CD247, FOXI1, PLAC9, RUNX1, PPM1E, PLA2G2A, KIAA0825, UNC50, RUBCNL, KIF2A, MRTFA, LILRB3, TULP1, MEGF11,
CCDC112, DUSP2, CLOCK, LOC389493, TBC1D3C, DDAH2, CRYM, ADPGK, OR4X1, OR2T35, NKX6-1, CD320, BRDT, DEF6, PTCH2, ZIM3, KMT2D, MIR518B, PELI2, RAB15, CYB5A, RNASEL, TRAPPC6B, NDRG2, MIR1295A,
DEFB118, LOC648740, ENAM, NANOS3, MPHOSPH10, DNAJC8, EDA2R, BCAP31, TMEM254, ITGAE, NAA60, PRPF4, BTN3A1, CELA3B, MAD2L1BP, RAB17, MIR320B1, BICDL2, HMOX1, EEIG1, FAHD2B, NDUFA7, LOC90246, MCTP2, RPL3,
LAMP5, GNL2, HOOK1, VDAC2, CARS2, USPL1, MED23, TCP11L1, LOC100128788, MIB2, DPH3, ENG, ZNF562, CD300LF, KBTBD8, CDRT15, TRIB3, ENTHD1, OR2A14, RFC4, HCRT, PBXIP1, OR6C65, SUDS3, HAUS8,
GEM, FAM90A20, ANKRD12, RAVER2, TYROBP, TMEM222, FAM177B, ECE2, SYDE2, NLRP5, ARL16, CMAS, MLF1, IDI1, HMBS, KIAA0087, SLC39A5, CASP7, ANAPC10, C1orf56, FZD5, REST, NMNAT3, PCYOX1L, ICAM2,
NEK6, AGAP2-AS1, PLN, RBM34, KRTAP4-4, MIR32, CCDC88C, TCEAL2, MYCBP, COA5, SNORA50A, EMP3, EFCAB11, CNTNAP3B, P2RY2, ASB15, H2BW1, BAIAP3, MIR617, PRKACA, ZNF682, HAS2-AS1, OR2M3, OTULINL, CNTNAP2,
PROSER1, ANXA6, KCTD9, MRAP2, DYNLT2, LGALS13, SUSD1, SH3BP1, LRRC61, FAXDC2, HYKK, CYP2F1, TBC1D20, FBN2, FBXO21, CHI3L1, PGAP2, FLJ43390, FDFT1, LOC286094, ANGPTL3, HMGN1, CCNQP1, KPNA5, FCN1,
SLMAP, UBE2R2, ELOC, RNASEK, RAP2C, CX3CR1, MYO1E, HMGXB3, SLC43A3, CYP24A1, ANGPTL5, ASB7, ZER1, MACIR, CCR10, PLEKHO1, IL1RAP, KRTAP13-3, TMPRSS11BNL, LDB1, ZNF143, KPRP, C2CD4A, NUDT16, LPAR6,
TREH, FDPS, RBBP5, LRRN3, ZNF792, MIR548C, COLGALT1, ABCA12, ZSCAN16, SPATA24, PCDHB6, FNDC7, CCDC102A, LOC340074, SLC43A1, SERTAD2, PSMG3, UBE2V1, HNF4G, SRSF9, COPS8, OR4S1, PTGDR2, C1QBP, SPEM1,
ZFP41, LGALS4, SBNO1, KLF5, PRSS35, PCDHA6, LINC01558, FBXO7, NEK1, LIG1, EVA1B, MIR654, CLN5, LSP1, SH3BP5, CD5L, FSCN3, GPI, MIR195, MIR663B, TIMP1, FLJ37035, LINC00092, GOLM1, MAGEA12,
NDC80, CSK, ZNF419, AMPD3, ISL2, AATF, ZP1, APBB2, SNX30, MIA2, ZNF558, CFAP61, ERC1, PLEKHG4B, RAB36, ZNFX1, ZNF652, PURG, AEBP2, CIMAP2, SMIM29, SNORD82, ZNF841, ASTN2, CD36,
CMTM1, NPHP3, HINFP, PTPN3, TSLIG3A, TEX14, XPO1, IL19, SOCS5, HLA-DRB6, SAMD5, GPR52, SLC37A3, MIR1301, CERS6, TMEM121B, TGFBR3, NRTN, ANK2, LOC283143, USP14, MATN2, ZNF513, FABP6, UST,
OAZ3, TLR5, PRDX4, BTNL3, RPL41, FAM81A, PRR23C, MTPN, SNORD113-9, MPPED2, MIR519B, DRAXIN, ZNF576, TGM7, SLC15A1, LYRM9, ZNF518A, CNGA2, SMAD5, SNORD60, TNNC2, MMP24, EOMES, ACER2, WDR47,
TMUB1, HELQ, RBL1, TDG, LINC00518, ISYNA1, STARD4, TMEM131L, MKRN9P, RPL13AP17, UBASH3A, SLC26A7, PIWIL4, CTBS, HSPA2, OR2A5, GABRA4, VPREB1, RNF217, LINC03124, IRX6, NPTX2, LOC152024, PTH, INTS4P2,
NOL9, TAAR2, MYH7B, MIR302A, IL15, MC5R, IGFL2, SMYD4, DHX37, TIE1, LUZP4, EIF4G1, GFM1, LOC145474, MTR, DMRT3, SCN2A, FAM186B, ANXA10, MIR1262, CCDC181, XCL1, RAD51B, PMP22, BBS1,
SLC17A3, C1orf52, LAMC1, LOC348840, GOLPH3L, ZFYVE27, SLC7A11, PPP2R5E, DHRS9, LZTS3, GAS2L1, MAX, MIR548F2, ATXN8OS, CCDC13, PAEP, SPATA16, RERG, HLA-DOB, TTC3P1, CASC16, ADAM21P1, NUP62CL, CLDN7, ADAM23,
BEND6, SOX21, DNAL1, DNAAF5, PODXL, DNAH11, OR6C70, ANO7, LOC202181, ARPC4, LORICRIN, MUM1, RIMBP3C, MIR103B2, MIR4251, NUDT14, LRRTM1, MTHFS, SERTAD4-AS1, ARHGEF11, LINC01011, MRPL38, CCN4, MAGEA6, DEFB112,
GPR87, ATP8B2, THOC1, HHIP, SRCAP, CD200R1L, SLC2A7, NELL2, CHI3L2, FRMD5, POLE4, IL16, LOC100132062, MTOR, ZRSR2, WNT5B, SUGT1P1, SERGEF, SCRG1, GABARAPL2, LTA, ADAP1, GNG13, CDC37, TSKS,
MKNK1, HSP90AB4P, IRF6, MUCL3, HERC2P4, EDARADD, FZD1, SSTR5, CHMP1B, ZNF438, ABCB11, HDAC8, RAD52, SYN2, RPS24, DCAF8, MAB21L2, SLC22A11, CD3D, HTR3D, CTR9, EPN1, PICK1, SNORD116-12, MLLT10,
RAPGEF1, UQCRQ, PAGE4, PPP1R8, ZNF473CR, KIF16B, KLF2, ANXA2P2, SNORD18B, SNORD114-20, PRKAA1, ATG2A, REEP1, PRIMPOL, NINJ1, S100A12, PLPPR1, TEX261, ZNF778, TREM1, FTL, DNALI1, KCNQ4, C1QL2, RBMX2,
STIL, TMEM161A, ARSF, GIMAP6, CTSV, COMTD1, H2AZ2, SEPTIN7P9, GRIP1, CWC27, BANF2, ABCA4, GIMAP7, PIK3R1, GTF2IRD2, SLAMF6, UGDH, FCER2, SYNDIG1L, TTI1, LINC03147, ATP5F1A, CHLSN, PID1, IFITM2,
GHITM, ADRB3, GAR1, FRY, CFHR2, EMD, EPHB2, PIGS, UGGT1, OTOL1, SNORD109B, ACBD6, INPP5F, SUV39H2, ELF4, CPSF6, SLC27A6, CYP1A1, TBC1D10A, LOC91450, LOC100128361, BAZ1A, PAK1, MIR554, COL15A1,
ID3, HGH1, LRRC66, GGNBP2, KRT19P2, MIR1231, PCDHGB8P, SNORD95, TXNDC12, PITHD1, SNX3, PSMA3-AS1, NME9, PIEZO1, OR4Q3, TNK1, MRPL20, ANKRD11, NOP56, ZNF774, SLC15A5, THRB, RHOXF2B, KRT9, MIR515-2,
RPL29, SHLD2, HOXD1, CCDC47, PATE1, EFCAB5, B4GALNT1, SUMO3, HIPK3, WDR83, AMN1, SSX5, SRSF6, HHATL, SMAD6, MSANTD3-TMEFF1, H2AX, LOC100132215, GAD1, CC2D1A, RAD17, TUBGCP3, ABCA6, LINC00029, IFNA6,
TMEM106B, LINC02901, OR10G7, CREB3L1, GDF6, NPHP3-ACAD11, KRTAP4-5, CLTA, ATG4C, KANSL1, PTPRK, RPL36AL, EPHX1, ADGRF5, FPGT, CHAF1B, SERINC2, ZSCAN4, DNM3, VRK2, SIRT6, AAA1, BUB1B, NEDD4L, ZNF595,
KRT39, PLA2G2F, EHD4, ATF7IP2, PPIAL4D, GOLGA8CP, MIR520A, NSUN5P1, RASAL1, CCDC17, TOP1MT, ZNF582, LINC01600, EXT2, PGM2L1, MAGI3, RPUSD4, SLC9B2, MTHFD1L, CCBE1, SNTA1, SUCO, PGR, LRRC37A3, SGPP1,
CEP57, BMP4, LRRTM2, PSG10P, ZNF681, GAN, TYW3, ZNF182, EIF2B5, NUDT19, RFX1, GJA3, PEPD, PRSS41, MIR4302, DCXR, HIBCH, PLVAP, MIER3, MAP7D2, KAT6A, OSTC, MED14, PARP9, MIR23AHG,
CFAP74, CFAP210, SDHAP3, PCDHGA11, LINC02870, SPON2, INSM2, AIRIM, SYNRG, DPH1, BEST1, COBLL1, HECTD3, MIR3690, PPP1R12A, EIF1AY, CCL5, TTC28-AS1, PTPRCAP, ADGRG2, SLC26A4, NDUFS1, SMARCD3, PPP1R3B, ZNF711,
CDO1, PDE1A, HDHD3, RPL3L, SLC25A5, MYG1, C1orf185, TBCCD1, PAIP2B, LINC00189, NSDHL, SLC22A2, SI, TSG1, A2ML1, TBC1D26, MIR1204, COPA, BMI1, PON3, PLA2R1, MB, PCGF3, ANO10, FMO9P,
SOCS7, SPC25, CHRFAM7A, GLOD5, MIR99B, CAMK1, MIR548Z, DOCK10, PPP6R3, KIF26B, QNG1, PEX26, NRAP, LOC340357, MIR764, PCDH8, CIB1, BLTP2, NPEPPS, NKAIN2, GRB10, NFIB, RNASE8, VLDLR, GABRB1,
KRABD4, BEND2, TEX11, LPAL2, TBX10, HCCAT5, MIR103A1, ZBTB33, CREG2, LOC100499227, MIR509-3, ADIRF, MCMBP, AHCYL2, CLUL1, NR2E1, MIR380, RAB3D, PCNA-AS1, HPN, CPT1B, UAP1L1, SPOCK3, LAMC3, SPANXC,
SYNE2, SNORA11E, SCN1A, FLJ25758, ASXL2, RTP2, MAP2, DDX27, MSH6, RASL10B, IGDCC4, PTGES3, ST7-AS2, SLC4A9, SNORA70E, PDE4DIP, TFIP11, CETN3, MKRN3, PODN, AMBN, LOC644649, MAN2A1, LINC00254, EPB41L3,
WBP1L, ZFAND5, RPP38, KCNC3, MIR106A, FAM106C, LRRIQ3, SNX18, IREB2, LOC494127, MED1, ATP8A1, TMEM260, KLK6, AKR7L, DNAAF4, SCRN1, SLC38A6, LOC619207, DRC9, LOC100170939, CNTLN, CYP26C1, RXYLT1, ENY2,
SNORD24, SYNCRIP, PORCN, LRP8, PRKG2, HNRNPM, TGFB3, EFS, OR4N4, ZBTB6, TBX1, DIRC1, KDM4C, ALKBH8, SLC16A6, KANK3, SBDS, NKIRAS2, CYRIA, TSLP, LOC646762, ANKRD42, H1-9P, MIR3714, GGTA1,
SPRYD7, TTI2, NSD1, ABCA7, ARL8A, OR8B3, IGFBP6, STRADA, SMIM15, HADHA, EDIL3, ZFP82, MSH4, LOC340508, GRIN3B, FOXB1, ZNF649, SF3A3, AVP, PCDHB5, HNRNPA1L2, EIF1AD, MSMP, SNORD115-19, MOGAT2,
ABCA17P, MUC6, COMMD1, ADGRF2P, KLF11, NLRP14, CCR3, PHTF2, LOC728723, KCNH7, WFDC8, SFTPA1, SLC22A17, MFSD11, SUCLA2, MUC20, ARHGEF25, PLCE1, TTBK2, SERPINB2, GAB3, PQBP1, CA13, POLR2I, ASB9,
RPS18, KIR3DL3, OR2T11, KLHDC8A, GPR157, RASSF2, HINT3, RPAP2, SDC1, LOC100133315, TIGD7, FIS1, CACNA1H, LAMC2, ANKS1B, APAF1, BCL6, ALYREF, TMEM47, COX10, MIR30B, OR5D18, GNA11, AIM2, MRPL3,
GREB1L, SLC41A3, SCNN1G, CNTN6, FBXO22OS, TSGA10IP, EMBP1, HYCC2, RSPO3, C4orf51, OPRM1, CCNB3, GNA14, ZNF493, BBS4, LRG1, AVPR1A, ILKAP, NADSYN1, GFAP, ABCD4, MAP7, EIF4A3, ZNG1E, OR2AE1,
MIR4268, CHORDC1, PRR20C, AASDHPPT, TMIE, RNF148, ZNF449, CELF4, SEPTIN1, RPF2, LOC342346, CALML5, MIR215, SIDT2, ACOT1, KCNJ10, KRTAP20-2, PLXNA4, ZNF676, PAQR5, EFR3B, MDS2, GRIN1, GGNBP1, MGAT5B,
HSFX2, BRD3OS, CDKN2B-AS1, ITGA11, LHFPL4, ZNF660, OR6V1, CHIT1, DDR2, CFAP44, RAB3C, LOC641298, CXCL14, CEACAM20, ELF1, AMELX, ZNF777, SYVN1, DCN, NECAB3, HCFC1R1, JAKMIP2, RAD51C, HHIPL1, NEGR1,
CDK1, E2F5, CRYGD, PRAMEF4, FAM153B, TRIM53AP, PUM3, UGT1A8, TMEM169, H2BC1, RHEB, IGF2R, MIR647, LOC441454, MIR374C, GALNTL6, TCF20, IRF2BP2, SLC7A7, KBTBD3, GNAS, ZNF615, HERC2P2, KLHDC3, CFTR,
GJB5, PHC1, FYB1, RRN3P2, KLK11, MDM4, MVP, RLN2, B4GALT6, SP6, LEPROT, UHRF1, CACNB1, MDP1, ZNF876P, CARS1, PTPN4, PLXNB1, CLEC12A, ACTL8, XPNPEP2, PAQR6, WDR49, SNHG32, YAP1,
ARFGAP3, GDF5, LIPJ, FAM163B, YIF1A, MUC4, LMAN1L, CACYBP, SERPINA3, PDLIM5, LOC401980, GTF2B, CEP126, NLRP10, PIK3CB, LAMP3, RBCK1, SNORD124, TBC1D9, CTSB, CD82, PPP4R1L, LOC644714, KDM4D, SNORA71E,
REDIC1, PLCL2, SPIN2A, SLC3A2, MAP2K5, NCAPH2, CASR, ANKK1, DPEP1, GPX4, SNORD103B, TPD52L3, PIGV, MIR3120, KRIT1, NPC1, C5orf47, LOC284551, DNAL4, NAA35, RNPEP, ABLIM3, CLDND1, B3GALNT1, YTHDF2,
LOC285224, ACAT2, PCDHB9, TMEM125, MIR4308, FBXL9P, CA7, R3HDM2, NDUFB8, RNF128, NUP210, LINC03122, TAS2R16, FBXO42, SLC1A3, ZNF20, CTSA, G0S2, FUT1, FECH, ST6GALNAC5, MMD, SLC3A1, BIRC3, RANBP6

Gene set: FOXC1 (human)
